organelle envelope lumen
Homo sapiens, Harmonizome dataset COMPARTMENTS Text-mining Protein Localization Evidence Scores

The region between the inner and outer lipid bilayers of an organelle envelope. (Gene Ontology, GO_0031970)

Set type: cellular component
Association: protein-cellular component associations from automated text-mining of biomedical literature
Measurement: association by text-mining

Genes (176):
CHCHD4, GFER, TIMM9, TIMM13, TIMM10, TIMM8A, AIFM1, COX17, HTRA2, ENDOG, TIMM22, DIABLO, HCCS, BAX, CHCHD3, TIMM23, AK2, CMC1, SUOX, COA7, TIMM23B, SCO1, ADGRA1, PNPT1, SOD2,
CLEC3A, CLEC2B, IMMT, CLEC10A, COX19, NME4, RC3H2, TOMM40, AK3, GABRB2, LACTB, SCO2, SAMM50, COX11, AFP, PSG3, HK1, CD79A, HLA-DPA1, PARL, CASP3, CFD, CEMIP, TXN, BCL2,
SNX33, BCL2L1, PRELID1, DBI, TM7SF2, APAF1, LBR, PRDX5, CASP9, GLRX, CAST, TOMM20, CYB5A, CKMT2, DGKQ, SLC25A37, CASP8, PYM1, CIAPIN1, SUGP1, ZBTB7A, DHFR, EIF3G, HSPD1, TIMM50,
CPOX, PKLR, CLNS1A, DHCR7, TOR1A, DFFA, SARDH, NOX4, NLN, BCOR, PKM, G6PC1, STAR, SGK3, SLC31A1, ENTPD4, TOMM7, PPIF, GLRX2, TRIAP1, CCN3, BBS1, NOXA1, SHC1, ACP3,
OPA1, DGKA, CKM, ACHE, HSPA4, PRDX4, NOXO1, NT5E, AFF2, MAP3K11, BCL2L11, EFNA2, BAK1, DNAH8, TIMM17A, NMS, NUMBL, SRSF1, IGHV1-2, CYB5R3, NOX1, SNX9, NLRP3, GRPR, LMNA,
ARAF, FTH1, CTSE, USP9X, ALPG, ALPL, ALPP, EMD, SUN1, ISG15, VCAM1, AKAP1, RDH11, PIN1, ACKR5, PREP, NME1, ISG20, XIAP, SRGN, ENTPD5, LEMD3, HAX1, CAPN2, SCN10A,
CCN1, DAPK1, FTL, CDSN, VDAC1, PHYH, TG, ATIC, CLN3, CBLIF, CDC25A, PLA2G6, MT2A, CTSB, CKMT1A, BCHE, GNRHR, TAFAZZIN, EPX, SYNE1, IL32, TPR, THOP1, TXN2, ADRB1,
MPO
